NAA25 (Homo sapiens): relations recorded in curated interaction databases

NAA25 interacts with ABL1 (BioGRID) [PMID 26344197]; AHR (BioGRID) [PMID 33961781]; AKAP1 (BioGRID) [PMID 33961781]; AP2S1 (BioGRID) [PMID 33961781]; APP (BioGRID) [PMID 21832049]; ARHGAP44 (BioGRID) [PMID 33961781]; BBS1 (BioGRID) [PMID 33961781]; BRD4 (BioGRID) [PMID 30554943]; CACYBP (BioGRID) [PMID 26344197]; CDH2 (IntAct/DIP) [PMID 17098867]; CDK2 (IntAct/BioGRID) [PMID 17353931]; CENPM (BioGRID) [PMID 33961781]; CHMP4C (BioGRID) [PMID 31586073]; CTNNB1 (DIP) [PMID 17098867]; CXCR4 (BioGRID) [PMID 33961781]; ELAVL1 (BioGRID) [PMID 19322201]; FGFR1OP2 (BioGRID) [PMID 33961781]; FTCD (IntAct) [PMID 35914814]; GPR17 (BioGRID) [PMID 33961781]; HSPA1A (BioGRID) [PMID 32687490]; HSPA1B (BioGRID) [PMID 32687490]; HSPA7 (BioGRID) [PMID 32687490]; IQGAP1 (DIP) [PMID 17098867]; JUP (DIP) [PMID 17098867]; LMBR1L (BioGRID) [PMID 31073040].
NAA25 interacts with LUC7L2 (BioGRID) [PMID 33961781]; MILR1 (BioGRID) [PMID 33961781]; MND1 (BioGRID) [PMID 33961781]; NAA20 (IntAct/BioGRID) [PMID 18570629, 22939629, 26344197]; NRBF2 (BioGRID) [PMID 33961781]; NTRK1 (BioGRID) [PMID 25921289]; PAK4 (BioGRID) [PMID 26344197]; PARP9 (BioGRID) [PMID 22939629]; PRKAR2B (IntAct/BioGRID) [PMID 26186194, 28514442, 33961781]; PRKN (BioGRID) [PMID 35256949]; PSMB7 (IntAct/BioGRID) [PMID 26186194, 28514442, 33961781]; REG1A (BioGRID) [PMID 33961781]; REG1B (BioGRID) [PMID 33961781]; RHOF (IntAct/BioGRID) [PMID 28514442, 33961781]; RNF4 (BioGRID) [PMID 29180619]; SMAD4 (BioGRID) [PMID 33961781]; SPRTN (BioGRID) [PMID 33961781]; SUZ12 (IntAct) [PMID 35016035]; TBC1D9 (BioGRID) [PMID 33961781]; THUMPD1 (BioGRID) [PMID 35831314]; TNFRSF8 (IntAct/BioGRID) [PMID 28514442, 33961781]; TRIM25 (BioGRID) [PMID 29117863]; TRIM67 (BioGRID) [PMID 36215168]; ZBTB2 (BioGRID) [PMID 33961781]; ZRANB1 (BioGRID) [PMID 35944360].
NAA25 is in a complex with NAA20 (IntAct) [PMID 14681455, 18570629, 22814378, 30054468].